# regulation of neutrophil chemotaxis (GO:0090022)

Organism: Homo sapiens
Source: miEAA, GO Annotations indirect mature

microRNAs (4):
hsa-miR-15b-5p hsa-miR-32-5p hsa-miR-92a-3p hsa-miR-92b-3p
